Melanophore
Homo sapiens, Enrichr library Jensen TISSUES

Set type: genes or proteins expressed in a tissue or cell type
Resource: http://tissues.jensenlab.org/

Genes (10):
- ADM2 (adrenomedullin 2)
- GPR50 (G protein-coupled receptor 50)
- KIF25 (kinesin family member 25)
- KLC1 (kinesin light chain 1)
- OPN4 (opsin 4)
- PET100 (PET100 cytochrome c oxidase chaperone)
- RASEF (RAS and EF-hand domain containing)
- RGS3 (regulator of G protein signaling 3)
- RN7SL1 (RNA component of signal recognition particle 7SL1)
- TFAP2E (transcription factor AP-2 epsilon)
